Organism: Xenopus tropicalis
Source: Alliance of Genome Resources disease annotations
Evidence codes: IEA electronic annotation

Associated genes (5):
- cxcl8b.2 (C-X-C motif chemokine ligand 8b gene 2): marker via orthology, IEA based on CXCL8 (Hsa)
- mhc2-dab (major histocompatibility complex, class II, DA beta): implicated via orthology, IEA based on HLA-DQB1 (Hsa)
- cxcl8a (C-X-C motif chemokine ligand 8a gene 1): marker via orthology, IEA based on CXCL8 (Hsa)
- cxcl8a.2 (C-X-C motif chemokine ligand 8a gene 2): marker via orthology, IEA based on CXCL8 (Hsa)
- cxcl2 (C-X-C motif chemokine ligand 2): marker via orthology, IEA based on CXCL8 (Hsa)

Disease: chikungunya
A viral infectious disease that results in infection located in joint, has material basis in Chikungunya virus (Alphavirus chikungunya), which is transmitted by Aedes mosquito bite. The infection has symptom fever, has symptom arthralgia, and has symptom maculopapular rash.
Identifier: DOID:0050012
Synonyms: chikungunya fever; Chikungunya Virus Infection; Chikungunya Virus Infections
Parent terms: is a Alphavirus Infections
